Blanching
Homo sapiens, DisGeNET, all sources

UMLS: C0948786
Class: Sign or Symptom

Score below 0.1, mostly text-mined (7):
LTB, RTN1, ZFYVE9, RTN4, SPECC1, PHACTR1, LINC01672
